Organism: Rattus norvegicus
Source: Alliance of Genome Resources disease annotations
Evidence codes: IEA electronic annotation

Associated genes (1):
- Met (MET proto-oncogene, receptor tyrosine kinase): implicated via orthology, IEA based on MET (Hsa)

Disease: autosomal recessive nonsyndromic deafness 97
An autosomal recessive nonsyndromic deafness that has material basis in mutation in the MET gene on chromosome 7q31.
Identifier: DOID:0110539
Synonyms: autosomal recessive deafness 97; AUTOSOMAL RECESSIVE NONSYNDROMIC HEARING LOSS 97; DFNB97
Parent terms: is a autosomal recessive nonsyndromic deafness
